Set: microtubule organizing center
Species: Saccharomyces cerevisiae
Database: YeastEnrichr library Cellular Component AutoRIF
Set type: genes linked to the term through PubMed papers that mention both

Genes (139):
ACT1, ADE2, ADY4, APC9, ASE1, ASH1, ATG8, BBP1, BFA1, BIK1, BIM1, BMH1, BUB2, CDC11, CDC13, CDC14, CDC15, CDC20, CDC28, CDC31, CDC34, CDC39, CDC4, CDC42, CDC5,
CDC6, CHK1, CHO2, CIK1, CIN8, CLB2, CMD1, CNM67, CRM1, DBF2, DMA1, DMA2, DOC1, DON1, DSK2, DYN1, DYN2, EAP1, ECM29, ESP1, EST2, EXO70, GIP1, GLC7, GLC8,
HEH2, HRB1, HRR25, HSC82, HSP82, HTB1, HTB2, IPL1, IST1, JEM1, KAR1, KAR2, KAR3, KAR9, KIN4, KIP1, KIP3, LCD1, LTE1, MAD2, MCM2, MCM5, MF(ALPHA)1, MPC54, MPS2,
MPS3, MYO2, NCS2, NDC1, NDC80, NDJ1, NUD1, NUF2, NUP49, NUP60, PDS1, PFD1, POM152, POM34, PPH21, PRP16, PTC5, PUS1, RAD23, RAD6, RIM11, RNQ1, RPE1, SCP160, SEC3,
SEC4, SEC6, SEC61, SEC63, SEC66, SEC8, SFI1, SHS1, SKP1, SMC5, SMC6, SMY2, SPC110, SPC19, SPC29, SPC34, SPC42, SPC72, SPC97, SPC98, SPO21, SPO71, SPO73, STE11, STU2,
TCP1, TEM1, TRM1, TUB1, TUB2, TUB4, UBC4, UBC9, UBI4, URA3, VID30, VPS13, YKU70, YOP1
